# UDP-glucuronate metabolic process (GO:0046398)

Organism: Homo sapiens
Source: miEAA, GO Annotations indirect mature

microRNAs (27):
- hsa-miR-10a-5p
- hsa-miR-10b-5p
- hsa-miR-1238-3p
- hsa-miR-124-3p
- hsa-miR-124-5p
- hsa-miR-1250-3p
- hsa-miR-126-5p
- hsa-miR-153-5p
- hsa-miR-16-5p
- hsa-miR-1825
- hsa-miR-199a-5p
- hsa-miR-199b-5p
- hsa-miR-335-5p
- hsa-miR-3620-3p
- hsa-miR-3663-3p
- hsa-miR-3925-3p
- hsa-miR-4255
- hsa-miR-4691-5p
- hsa-miR-4786-3p
- hsa-miR-616-3p
- hsa-miR-627-3p
- hsa-miR-665
- hsa-miR-670-3p
- hsa-miR-6749-3p
- hsa-miR-6792-3p
- hsa-miR-6871-3p
- hsa-miR-765
